# Increased Circulating Interleukin-6 Level MP:0008596

Organism: Mus musculus
Source: Enrichr library MGI Mammalian Phenotype Level 4 2024
Set type: genes associated with a phenotype
Resource: http://www.informatics.jax.org/

Genes (92):
Cxcr2 MIR146A Ifngr1 Dusp1 Il1rn C1qtnf4 Timd4 Trafd1 Il10 Tnfaip8l2 Lif Wwp2 Mavs Tbc1d23 Cav1 Nfe2l2 Arrb2 Sh3bp2 Lepr Lyn Mep1a Flt3 Scarb1 Foxp3 Nlrx1
Pomc C4bp Tfpi2 Tnfaip8 Rab27a Ncoa3 Pcsk1 Mefv Lrrc4c Rubcn Mc4r Stk38 Lat2 Adora2b Ptpn6 Prf1 Rnf122 Adamdec1 Nlrp3 Itgb2 Ldlr Trem2 Cebpb Tbk1 Cybb
Mir122 Stx11 Procr Siglece Adar Trp53 Il27ra Ing4 Crh Smpdl3b Trim8 Nckap1l Psmb10 Il1r1 Usp18 Ifng Il1r2 Irf1 Thbd Notch2 Inpp5d Dusp11 Ash1l Ramp1 Sod1
Colgalt2 Lsm3 Sectm1b Il6st Nlrc3 Snrnp40 Bag4 Ctsc Smg1 Itln1 Marchf2 Fos Tlr4 Usp49 Tlr7 Sirt3 Dusp22
